C9orf85 (Homo sapiens): relations recorded in curated interaction databases

C9orf85 interacts with ABRAXAS2 (BioGRID) [PMID 33961781]; ANKHD1 (BioGRID) [PMID 33961781]; BABAM1 (BioGRID) [PMID 33961781]; BABAM2 (BioGRID) [PMID 33961781]; BRCC3 (BioGRID) [PMID 33961781]; HBA1 (BioGRID) [PMID 33961781]; HBA2 (BioGRID) [PMID 33961781]; HBB (BioGRID) [PMID 33961781]; PRTFDC1 (BioGRID) [PMID 33961781]; TNIP2 (BioGRID) [PMID 27609421]; ZRANB1 (BioGRID) [PMID 35944360].